Organism: Mus musculus
Source: Rat Genome Database disease ontology annotations (part 2 of 4)
Evidence codes: EXP inferred from experiment; IAGP association of genotype and phenotype; IDA direct assay; IEP expression pattern; IGI genetic interaction; IMP mutant phenotype; ISO sequence orthology

Genes annotated directly, continued:
- Fth1: ISO PMID:9054589
- Fubp1: ISO PMID:25995247 | ameliorates, ISO PMID:19637194 | exacerbates, ISO PMID:31587040
- Fyb1: ISO from ClinVar PMID:25741868
- G6pc1: treatment, ISO PMID:28096054
- G6pdx: ISO PMID:25473368 | disease progression, ISO PMID:35693827
- Gabrd: ISO from CTD PMID:28284560
- Gapdh: ISO from CTD PMID:16767786
- Gbf1: ISO from ClinVar PMID:25741868
- Gc: ISO from ClinVar; ISO PMID:21683810 | susceptibility, ISO PMID:25541958
- Gckr: ISO from ClinVar PMID:28492532
- Gdf15: ISO from ClinVar; ISO from CTD PMID:20512989
- Gdf2: ISO from CTD PMID:23936038
- Gfm2: ISO from ClinVar PMID:28492532
- Ggcx: ISO from ClinVar PMID:16199547
- Ggt1: ISO from ClinVar; ISO PMID:10572675 | disease progression, ISO PMID:11940314; ISO PMID:27793641
- Ghr: ISO from ClinVar; ISO from CTD PMID:28284560
- Gigyf2: ISO from ClinVar PMID:25741868
- Gins1: ISO from CTD PMID:28284560
- Gjb1: ISO from CTD PMID:17978847
- Gjb2: ISO from ClinVar PMID:12792423; ISO PMID:17295234
- Gldc: ISO from ClinVar PMID:12126939
- Gli1: ISO from ClinVar; ISO from CTD PMID:26189965
- Glis2: ISO from ClinVar PMID:25741868
- Glul: ISO from CTD PMID:19363144
- Gm266: ISO from CTD PMID:28284560
- Gmnn: ISO from CTD PMID:28284560
- Gmps: ISO from ClinVar; ISO PMID:6861338
- Gna11: ISO from ClinVar PMID:25741868
- Gnao1 (guanine nucleotide binding protein, alpha O): ISO from CTD PMID:28284560
- Gnaz (guanine nucleotide binding protein, alpha z subunit): ISO from CTD PMID:28284560
- Gnmt: IAGP from MouseDO; ISO from CTD PMID:19146867
- Golm1: ISO from ClinVar; ISO PMID:21140449 | severity, ISO PMID:21443671
- Gpc1: disease progression, ISO PMID:35693827
- Gpc3: ISO from CTD PMID:16698587; ISO PMID:25449037; ISO PMID:28801286 | disease progression, ISO PMID:21438004; ISO PMID:22883669 | exacerbates, ISO PMID:27286460 | severity, ISO PMID:19496787; ISO PMID:23558072 | treatment, ISO PMID:25449037
- Gpm6a: ISO from CTD PMID:28284560
- Gpr158: ISO from ClinVar; ISO from CTD PMID:28284560
- Gpt2 (glutamic pyruvate transaminase (alanine aminotransferase) 2): ISO from ClinVar PMID:25741868
- Gpx1: ISO PMID:16510607 | severity, ISO PMID:26990426 | susceptibility, ISO PMID:19929244
- Gpx3: disease progression, ISO PMID:25445749; ISO PMID:27570561 | severity, ISO PMID:25333265
- Grb7 (growth factor receptor bound protein 7): exacerbates, ISO PMID:17634422
- Grhl2: ISO from ClinVar PMID:24033266
- Grin2a: ISO from ClinVar PMID:28492532
- Grm7: ISO from ClinVar PMID:25741868
- Gsdme: ISO from ClinVar PMID:25741868
- Gstm1: ISO from ClinVar; ISO PMID:20683151; ISO from CTD PMID:7892276 | susceptibility, ISO PMID:11859714
- Gstp1: ISO PMID:22536438; ISO from CTD PMID:9029167
- Gstt1: ISO PMID:20683151 | susceptibility, ISO PMID:23053942
- Gtse1 (G two S phase expressed protein 1): ISO from CTD PMID:28284560
- Gys2: ISO from CTD PMID:28284560
- H19: ISO PMID:17393425
- H2-Aa: ISO from ClinVar | susceptibility, ISO PMID:24204805; ISO PMID:30160782
- H2-Ab1: ISO from ClinVar; ISO PMID:28921602 | treatment, ISO PMID:27288300
- H2-Pa: ISO from ClinVar; ISO PMID:20165882
- Hace1: ISO from ClinVar PMID:25741868
- Hal: ISO from ClinVar PMID:28492532
- Hamp: IDA PMID:29235098; IEP PMID:29235098; ISO from ClinVar; 1 more
- Hao2: ISO from ClinVar; ISO from CTD PMID:28284560
- Hars1: ISO from ClinVar PMID:28492532
- Havcr1: ISO from ClinVar | disease progression, ISO PMID:35693827
- Havcr2: disease progression, ISO PMID:27034168
- Hdac2: ISO from ClinVar | disease progression, ISO PMID:24448241
- Hdac4: ISO from ClinVar; ISO PMID:21837748
- Herc1 (HECT and RLD domain containing E3 ubiquitin protein ligase family member 1): ISO from ClinVar PMID:25741868
- Hey1: ISO from ClinVar PMID:25741868
- Hfe: ISO from ClinVar PMID:11875012; ISO PMID:20019189 | disease progression, ISO PMID:29642405
- Hgf: ISO from ClinVar; ISO from CTD PMID:11896611
- Hgfac: ISO from ClinVar; ISO from CTD PMID:19363144
- Hhip: ISO from CTD PMID:18559595
- Hibch: ISO from ClinVar PMID:25741868
- Hif1a: disease progression, ISO PMID:26078356; ISO PMID:31321740 | treatment, ISO PMID:19335982
- Hilpda: ISO PMID:31142329 | disease progression, ISO PMID:31142329; ISO PMID:35693827
- Hira: ISO from ClinVar PMID:28492532
- Hjurp: ISO from CTD PMID:28284560
- Hmgb2: ISO from CTD PMID:20851854
- Hmgcr: ISO from CTD PMID:21147110
- Hmgcs2 (3-hydroxy-3-methylglutaryl-Coenzyme A synthase 2): ISO from ClinVar PMID:25741868 | disease progression, ISO PMID:28867541
- Hmmr: ISO from ClinVar; ISO from CTD PMID:28284560
- Hnf1a: ISO from ClinVar PMID:10102714 | treatment, IMP PMID:29466992
- Hnf4a: ISO from ClinVar; ISO PMID:20876809
- Hnrnpa1 (heterogeneous nuclear ribonucleoprotein A1): ISO PMID:23633480
- Hnrnpa2b1: ISO from ClinVar; ISO PMID:20604928; ISO PMID:23633480
- Hnrnpab: severity, ISO PMID:24638979
- Hnrnpd: ISO PMID:20102719; ISO PMID:22318685
- Hnrnph1: ISO PMID:23633480
- Hnrnpl (heterogeneous nuclear ribonucleoprotein L): ISO from ClinVar; ISO PMID:24125732
- Hotair: ISO from CTD PMID:21327457
- Hoxa10: ISO from CTD PMID:28284560
- Hoxa13: ISO from CTD PMID:28284560
- Hoxd9: ISO from CTD PMID:28284560
- Hp: ISO from ClinVar; ISO PMID:24259486; ISO PMID:31041878
- Hpd: ISO from ClinVar PMID:25741868
- Hprt1: ISO PMID:6327016
- Hps1: ISO from ClinVar PMID:25741868
- Hras: IEP PMID:2219132; ISO PMID:15806265; ISO from CTD PMID:20118494; 1 more | treatment, ISO PMID:10791191
- Hspa5: ISO from ClinVar; ISO from CTD PMID:21472284
- Hspa9: ISO from ClinVar; ISO from CTD PMID:21472284
- Hspb1: ISO from CTD PMID:21472284
- Htatip2 (HIV-1 Tat interactive protein 2): ISO from CTD PMID:16799960
- Htra1: disease progression, ISO PMID:26403966 | exacerbates, ISO PMID:20943460
- Icam1: severity, ISO PMID:26109813
- Idh1: ISO from ClinVar; ISO from CTD PMID:21472284
- Idh2: disease progression, ISO PMID:24716838
- Ier2 (immediate early response 2): ISO PMID:32009420
- Ifna1: ISO from CTD PMID:17088986 | susceptibility, ISO PMID:29080269
- Ifng: IEP PMID:26569409
- Ift122: ISO from ClinVar PMID:25741868
- Ift172: ISO from ClinVar PMID:28492532
- Ift81: ISO from ClinVar PMID:25741868
- Igbp1: ISO from CTD PMID:21339737
- Igf1: ISO from CTD PMID:28284560
- Igf1r: ISO from CTD PMID:17441810 | susceptibility, ISO PMID:24758241
- Igf2: ISO from CTD PMID:12532445; ISO PMID:17554210 | susceptibility, ISO PMID:16750516
- Igf2bp1: ISO from CTD PMID:28284560
- Igf2bp3: ISO from CTD PMID:28284560
- Igf2r: ISO from OMIM; ISO PMID:11981765; ISO PMID:12736721; 4 more | disease progression, ISO PMID:18322954 | treatment, ISO PMID:30720132
- Igfals: ISO from CTD PMID:28284560
- Ikbkg: IMP PMID:17292824; IMP PMID:29551768; ISO PMID:22176836; 1 more | treatment, IMP PMID:22922425; IMP PMID:24971483
- Ikzf1: ameliorates, ISO PMID:25301737
- Il10: ISO PMID:26890368 | treatment, ISO PMID:23822114
- Il12a: susceptibility, ISO PMID:20521253; ISO PMID:26631030; ISO PMID:27819525
- Il15ra: disease progression, ISO PMID:35693827
- Il18 (interleukin 18): disease progression, ISO PMID:26893476; ISO PMID:27470888 | severity, ISO PMID:29341496 | susceptibility, ISO PMID:27429592
- Il18r1: IMP PMID:26893476; ISO PMID:26893476
- Il1b (interleukin 1 beta): susceptibility, ISO PMID:21653279
- Il1rap: ISO from CTD PMID:28284560
- Il1rn: ISO from CTD PMID:28284560
- Il2: treatment, ISO PMID:10933975; ISO PMID:9449371
- Il21: ISO PMID:25892873
- Il6 (interleukin 6): ISO from ClinVar; ISO from CTD PMID:17615358 | disease progression, IEP PMID:26569409 | treatment, ISO PMID:27368337; ISO PMID:29486150
- Il6st: ISO from ClinVar; ISO PMID:15780071
- Ing3: ISO from ClinVar | treatment, ISO PMID:25156538
- Inmt: ISO from CTD PMID:28284560
- Inpp4b: ISO from ClinVar; ISO from CTD PMID:29415082
- Ins1: ISO from CTD PMID:28284560
- Ins2 (insulin II): ISO PMID:33132693
- Insr: ISO from ClinVar; ISO PMID:23633480; ISO PMID:29610518
- Iqgap1: ISO from CTD PMID:20977743
- Iqgap2: IAGP from MouseDO; ISO from ClinVar; ISO from CTD PMID:20977743
- Iqgap3 (IQ motif containing GTPase activating protein 3): ISO from ClinVar; ISO from CTD PMID:28284560
- Irak2 (interleukin-1 receptor-associated kinase 2): ISO from ClinVar PMID:25741868
- Irf2: ISO from CTD PMID:22561517
- Irs1: ISO from CTD PMID:1311924
- Irs2 (insulin receptor substrate 2): ISO from CTD PMID:16127164
- Isg15: ISO from CTD PMID:28919514
- Itga4: ISO from ClinVar PMID:25741868
- Itga7: ISO from ClinVar PMID:28492532
- Itih3: ISO from CTD PMID:19363144
- Itih4: ISO from ClinVar | disease progression, ISO PMID:24836184
- Itpr1: ISO from ClinVar PMID:25741868
- Ivd: ISO from ClinVar PMID:28492532
- Jag1: ISO from ClinVar; ISO PMID:30660174
- Jak1: ISO from ClinVar; ISO PMID:23788652
- Jak2: IEP PMID:22821478; IMP PMID:31393852 | ameliorates, IMP PMID:28100771 | exacerbates, ISO PMID:22392353 | severity, IEP PMID:25420511 | treatment, ISO PMID:29486150
- Jdp2: ISO from CTD PMID:20214788
- Jph2: ISO from ClinVar PMID:25741868
- Jun: ISO from CTD PMID:20214788
- Jund (jun D proto-oncogene, AP-1 transcription factor subunit): ISO PMID:15927205
- Kank1: ISO from ClinVar PMID:25741868
- Kat2b: ISO from ClinVar PMID:25741868 | severity, ISO PMID:23643089
- Kbtbd11: ISO from CTD PMID:28284560
- Kcnh1: ISO from ClinVar; ISO PMID:17022810
- Kcnn2: ISO from CTD PMID:28284560
- Kdm1a: ISO from ClinVar | severity, ISO PMID:23236241
- Kdm3a: ISO from ClinVar; ISO PMID:21607773
- Kdm3b: ISO from ClinVar PMID:25741868
- Kdm5b: ISO from ClinVar PMID:25741868
- Kdm5c: exacerbates, ISO PMID:26503415
- Kdm6a: ISO from ClinVar | ameliorates, ISO PMID:32765772
- Kdm8: ISO from CTD PMID:28284560
- Kdr: ISO from ClinVar; ISO PMID:24445728 | disease progression, ISO PMID:19177438; ISO PMID:25333267 | treatment, ISO PMID:23660204; ISO PMID:25182707
- Kif11: ISO from ClinVar; ISO from CTD PMID:28284560
- Kif14: ISO from ClinVar; ISO from CTD PMID:28284560
- Kif15: ISO from CTD PMID:28284560
- Kif18a (kinesin family member 18A): ISO from CTD PMID:28284560
- Kif18b: ISO from ClinVar; ISO from CTD PMID:28284560
- Kif1b: ISO from ClinVar PMID:25741868 | severity, ISO PMID:26217094 | susceptibility, ISO PMID:27122668
- Kif20a: ISO from CTD PMID:28284560
- Kif21a: ISO from ClinVar PMID:25741868
- Kif23: ISO from ClinVar; ISO from CTD PMID:28284560
- Kif2c: ISO from ClinVar; ISO from CTD PMID:28284560
- Kif4: ISO from ClinVar; ISO from CTD PMID:28284560
- Kifc1 (kinesin family member C1): ISO from CTD PMID:28284560
- Klf4: ISO from ClinVar | disease progression, ISO PMID:22677193 | treatment, ISO PMID:22677193
- Klkb1: ISO from ClinVar PMID:25741868
- Klrb1: disease progression, ISO PMID:35693827
- Kmt2a: ISO from CTD PMID:22634756
- Kmt2b: ISO from ClinVar; ISO PMID:18320596; ISO from CTD PMID:22634754
- Kmt2c: ISO from ClinVar; ISO from CTD PMID:22634756
- Kras: ISO from CTD PMID:11286481; ISO PMID:29275358 | induces, ISO PMID:8446626
- Lama1: ISO from ClinVar PMID:25741868
- Lama3: ISO from ClinVar PMID:25741868
- Lama5: ISO from ClinVar PMID:25741868
- Lamb2: ISO from ClinVar PMID:20556798
- Lamc1: ISO from ClinVar PMID:25741868
- Lat (linker for activation of T cells): ISO from ClinVar PMID:25741868
- Lcat: ISO from CTD PMID:28284560
- Lect2: IEP PMID:24892551; ISO PMID:24892551 | ameliorates, ISO PMID:21394108
- Lep: severity, IEP PMID:18573568 | susceptibility, IAGP PMID:28452232
- Lepr: ISO from ClinVar | susceptibility, ISO PMID:23090836
- Letm1: ISO from CTD PMID:23392203
- Lifr: ISO from ClinVar; ISO from CTD PMID:28284560
- Lig1: ISO from ClinVar PMID:24033266
- Lipc: ISO from ClinVar PMID:25741868
- Lmf1: ISO from ClinVar PMID:25741868
- Loxl3: ISO from CTD PMID:35841383
- Lpar1 (lysophosphatidic acid receptor 1): ISO from ClinVar; ISO PMID:19000703
- Lrat (lecithin-retinol acyltransferase (phosphatidylcholine-retinol-O-acyltransferase)): ISO from CTD PMID:28284560
- Lrba: ISO from ClinVar PMID:25741868
- Lrp10: ISO from ClinVar PMID:25741868
- Lrp1b (low density lipoprotein-related protein 1B): ISO from ClinVar | exacerbates, ISO PMID:33324588; ISO PMID:33391418
- Lrp4 (low density lipoprotein receptor-related protein 4): ISO from ClinVar PMID:25741868
- Lrp5 (low density lipoprotein receptor-related protein 5): ISO from ClinVar PMID:15024691
- Lrrc1: ISO from CTD PMID:28284560
- Lrrc56: ISO from ClinVar PMID:11150980
- Lrrc59: ISO from CTD PMID:30705370
- Lss: ISO from ClinVar PMID:17576681
- Lyst: ISO from ClinVar PMID:25741868
- Lyve1: ISO from CTD PMID:28284560
- Lztr1: ISO PMID:28622513
- Mad2l1 (MAD2 mitotic arrest deficient-like 1): ISO from ClinVar; ISO from CTD PMID:28284560
- Magea3: ISO from CTD PMID:28284560
- Magea5: ISO from CTD PMID:28284560
- Magea6: ISO from CTD PMID:28284560
- Magec2: ISO from CTD PMID:28284560
- Magt1: ISO from ClinVar PMID:25741868
- Malat1: ISO from CTD PMID:26735578
- Manba: ISO from ClinVar PMID:28492532
- Map2k2: ISO from ClinVar; ISO PMID:9397988 | exacerbates, ISO PMID:33553243
- Map2k4: ISO PMID:32850377
- Map3k1: exacerbates, ISO PMID:31310010
- Map3k6: ISO from ClinVar PMID:25741868
- Map3k7: ISO from ClinVar PMID:28492532
- Map3k8: ameliorates, IMP PMID:26560698
- Map4k4: ameliorates, ISO PMID:21196414 | severity, ISO PMID:27010469 | treatment, ISO PMID:31922225
- Mapk1: ISO PMID:27468214
- Mapk14: exacerbates, IMP PMID:23271722 | treatment, IMP PMID:25216638
- Mapk8: ISO from ClinVar | ameliorates, ISO PMID:33875785
- Mapt: ISO from CTD PMID:28284560
- Marco (macrophage receptor with collagenous structure): ISO from CTD PMID:28284560
- Mars1: ISO from ClinVar PMID:25741868
- Mat1a: ISO from CTD PMID:12060674
- Mbl2: ISO PMID:27557564 | severity, ISO PMID:21733090 | susceptibility, ISO PMID:25787238; ISO PMID:26857650; ISO PMID:27298104
- Mbtps1: ISO from ClinVar; ISO from CTD PMID:14563831
- Mbtps2: ISO from CTD PMID:14563831
- Mcm10: ISO from ClinVar; ISO from CTD PMID:28284560
- Mcm2 (minichromosome maintenance complex component 2): ISO from CTD PMID:28284560
- Mcm7: ISO from ClinVar; ISO PMID:27298561
- Mdm2: susceptibility, ISO PMID:20019189
- Me1: ISO from CTD PMID:21147110
- Mecp2: ISO from CTD PMID:26189965
- Med1 (mediator complex subunit 1): ISO from CTD PMID:20007298
- Med23: ISO from ClinVar PMID:25741868
- Melk: ISO from CTD PMID:28284560
- Met: IMP PMID:29303510; ISO from ClinVar PMID:10327054; ISO PMID:17154373; 3 more | severity, ISO PMID:29303510 | susceptibility, ISO from OMIM
- Mfn2: ISO from ClinVar PMID:16043786
- Mfsd2a: ISO from CTD PMID:28284560
- Mir106b: IEP PMID:25894380; IEP PMID:28958640 | disease progression, IEP PMID:28611524; ISO PMID:27298561 | severity, IEP PMID:31406464
- Mir107 (microRNA 107): ISO PMID:26191213; ISO PMID:27773820 | onset, ISO PMID:28079796 | treatment, ISO PMID:30738047
- Mir122: ISO PMID:25269820; ISO PMID:27528885 | severity, ISO PMID:19584283; ISO PMID:25422324
- Mir125a: ISO PMID:30257386 | severity, ISO PMID:29951066 | treatment, IEP PMID:30257386
- Mir127: ISO PMID:24854842
- Mir130b: severity, ISO PMID:25387077
- Mir133a-1: ISO PMID:30086463 | disease progression, ISO PMID:30086463
- Mir133b: severity, ISO PMID:30391496
- Mir136: exacerbates, ISO PMID:28849100
- Mir139: ISO PMID:30710422
- Mir145a: severity, IEP PMID:30572504
- Mir146: sexual dimorphism, ISO PMID:18711148 | susceptibility, ISO PMID:24615520; ISO PMID:24816919
- Mir152: ISO PMID:26531720 | disease progression, ISO PMID:30967300
- Mir154: ISO PMID:33195697
- Mir155 (microRNA 155): ISO PMID:27035278; ISO PMID:27531892; ISO PMID:28074870; 2 more | disease progression, ISO PMID:27035278
- Mir18 (microRNA 18): IEP PMID:19027010; IEP PMID:24975878; IEP PMID:29455432 | severity, IEP PMID:30191950; IEP PMID:30519035
- Mir181c: IEP PMID:31114379
- Mir18b: severity, IEP PMID:23496901
- Mir193a: ISO PMID:28036298; ISO PMID:30710422 | disease progression, ISO PMID:26263159 | exacerbates, ISO PMID:32960907
- Mir196a-2: susceptibility, ISO PMID:21692953; ISO PMID:24248733
- Mir199b: disease progression, ISO PMID:30536310
- Mir200b: ISO PMID:26919246; ISO PMID:28383782 | disease progression, ISO PMID:28383782 | treatment, ISO PMID:26919246; ISO PMID:28383782
- Mir20a: ISO PMID:30623908
- Mir212: ameliorates, ISO PMID:25965836 | disease progression, ISO PMID:25965836
- Mir21a: ISO PMID:20447717 | severity, ISO PMID:24963487 | treatment, ISO PMID:21749846
- Mir22: ISO PMID:21750200 | disease progression, ISO PMID:27811373 | severity, ISO PMID:23766411
- Mir221: disease progression, ISO PMID:25817558 | treatment, IEP PMID:28096271; ISO PMID:22009537; ISO PMID:28096271; 1 more
- Mir222: disease progression, ISO PMID:24124720 | severity, ISO PMID:20103675
- Mir223: IMP PMID:30964207; ISO PMID:21229610; ISO PMID:24595450; 1 more | disease progression, ISO PMID:28982915
- Mir224: IEP PMID:22459148; IEP PMID:23913306; IEP PMID:23922662 | severity, IEP PMID:24923856; IEP PMID:27462777
- Mir23a: ISO PMID:22318941
- Mir23b: ISO PMID:28036298
- Mir25: IEP PMID:21098710; ISO PMID:27298561 | severity, IEP PMID:24593846; IEP PMID:30191950
- Mir27a: severity, ISO PMID:29143999 | treatment, ISO PMID:30083261
- Mir29a: ISO PMID:23285022 | severity, ISO PMID:23285022
- Mir302d: ameliorates, ISO PMID:28352351
- Mir31: ISO PMID:25797269; ISO PMID:28623129 | severity, ISO PMID:25797269
- Mir340: ISO PMID:27998770
- Mir34a: ISO PMID:29328457 | treatment, ISO PMID:25217526
- Mir411: disease progression, ISO PMID:30086881
- Mir432: ISO PMID:25797263; ISO PMID:33675609 | disease progression, ISO PMID:30086881
- Mir455: ISO from CTD PMID:35286011
- Mir494: disease progression, ISO PMID:25820676
- Mir539: ISO from CTD PMID:27717846
- Mir615: ISO from CTD PMID:22819824
- Mir93: ISO PMID:27298561 | severity, IEP PMID:28592130
- Mir96: IEP PMID:28892647 | severity, IEP PMID:25813403
- Mirlet7c-1: ISO PMID:22289550
- Mki67: ISO from CTD PMID:28284560
- Mlxipl (MLX interacting protein-like): ISO from CTD PMID:21147110
- Mme: ISO from ClinVar PMID:25741868; ISO PMID:8302012
- Mmp14: ISO from CTD PMID:33010264
- Mmp2: ISO from CTD PMID:20084675
- Mmp9: IMP PMID:21681821; ISO from CTD PMID:20084675
- Mocs1: ISO from ClinVar PMID:25741868
- Mogat2: ISO from CTD PMID:28284560
- Morc2a: ISO from ClinVar PMID:25741868
- Mpl: IMP PMID:23157389
- Mpo (myeloperoxidase): ISO from CTD PMID:19731237 | disease progression, ISO PMID:21907168 | susceptibility, ISO PMID:19731237
- Mpzl2: ISO from ClinVar PMID:25741868
- Mre11a: ISO from ClinVar PMID:25741868
- Mro: ISO from CTD PMID:28284560
- Msh3 (mutS homolog 3): ISO from ClinVar PMID:28492532
- Msh5: ISO from CTD PMID:28284560
- mt-Co1: ISO PMID:2548155
- mt-Nd5: ISO from CTD PMID:2507335; ISO PMID:2507335
- Mt2: ISO from CTD PMID:17363595
- Mtbp: ISO from CTD PMID:29765550
- Mtdh: ISO from ClinVar | treatment, ISO PMID:26351209
- Mthfd2: ISO from ClinVar; ISO PMID:3878730
- Mthfr: disease progression, ISO PMID:23996892 | onset, ISO PMID:19035314 | susceptibility, ISO PMID:17503006; ISO PMID:17659576
- Mtmr14: ISO from ClinVar PMID:17576681
- Mtor (mechanistic target of rapamycin kinase): ISO from ClinVar; ISO from CTD PMID:21147110 | severity, ISO PMID:25371154
- Mtr: ISO from ClinVar PMID:25741868
- Mtrr: susceptibility, ISO PMID:19035314
- Mutyh: ISO from ClinVar PMID:25741868
- Mvk: ISO from CTD PMID:21147110
- Mybl2: ISO from CTD PMID:28284560
- Mybpc1: ISO from ClinVar PMID:25741868
- Myc: IAGP from MouseDO; IMP PMID:21644509; ISO from CTD PMID:12029619; 1 more | severity, ISO PMID:22434528 | treatment, ISO PMID:22129741
- Myd88 (myeloid differentiation primary response gene 88): ISO PMID:26985932; ISO PMID:29022910 | ameliorates, IMP PMID:17615358 | exacerbates, ISO PMID:24603331; ISO PMID:28370778 | treatment, IMP PMID:31074165; ISO PMID:31068809; ISO PMID:32144747; 1 more
- Myh11 (myosin, heavy polypeptide 11, smooth muscle): ISO from ClinVar PMID:25741868
- Myh14: ISO from ClinVar PMID:24033266
- Myh3: ISO from ClinVar PMID:25741868
- Myh9: ISO from ClinVar PMID:25741868
- Myo15a: ISO from ClinVar PMID:25741868
- Myo5a: ISO from ClinVar PMID:25741868
- Myom1: ISO from ClinVar PMID:25741868
- Nat2 (N-acetyltransferase 2 (arylamine N-acetyltransferase)): ISO from CTD PMID:28284560
- Nbea: ISO from ClinVar PMID:25741868
- Nbn: ISO from ClinVar PMID:25741868
- Ncapg: ISO from ClinVar; ISO from CTD PMID:28284560
- Ncaph: ISO from ClinVar; ISO from CTD PMID:28284560
- Ncf4: ISO from ClinVar PMID:25741868
- Ncoa2 (nuclear receptor coactivator 2): IMP PMID:28273073; ISO from ClinVar | exacerbates, IMP PMID:22556267
- Ndc80: ISO from CTD PMID:28284560
- Ndufs4: ISO from ClinVar PMID:25741868
- Ndufv3: ISO from ClinVar PMID:24033266
- Neb: ISO from ClinVar PMID:25203624
- Nefh: ISO from ClinVar PMID:25741868
- Neil3 (nei like 3 (E. coli)): ISO from ClinVar; ISO from CTD PMID:28284560 | disease progression, ISO PMID:35693827
- Nek2: ISO from CTD PMID:28284560
- Nf1: ISO from ClinVar PMID:10712197
- Nf2: ISO PMID:27289045; ISO PMID:29130106 | disease progression, ISO PMID:26443326
- Nfe2l2: ISO from CTD PMID:22561517; ISO PMID:31546024
- Nfkb1: disease progression, ISO PMID:19797428 | treatment, ISO PMID:25999787
- Nfkbia: ISO from CTD PMID:22022477 | disease progression, ISO PMID:19797428 | susceptibility, ISO PMID:25223483
- Nkx3-1: ISO PMID:28972178 | treatment, ISO PMID:28972178
- Nlrc3: ISO from CTD PMID:30081150
- Nlrc5: ISO from ClinVar; ISO PMID:27338800
- Nlrp1a: ISO from ClinVar PMID:25741868
- Nme1: ISO from CTD PMID:21472284
- Nnmt: ISO from CTD PMID:28284560
- Nod2: ISO from ClinVar PMID:11875755
- Nos2: treatment, ISO PMID:25999787
- Notch1: ISO from ClinVar PMID:15472075
- Notch3: ISO from CTD PMID:28284560
- Nr0b2: ISO from CTD PMID:23811326
- Nr1h2: ISO from ClinVar; ISO from CTD PMID:21147110
- Nr1h4: IAGP from MouseDO; IMP PMID:23811326; ISO from ClinVar; 3 more
- Nrap: ISO from ClinVar PMID:25741868
- Nras: disease progression, ISO PMID:21993994 | severity, ISO PMID:30685691
- Nrg1: ISO PMID:27514687 | disease progression, ISO PMID:17393520
- Nrp1: ISO from ClinVar | disease progression, ISO PMID:25333267
- Nt5c2: ISO from ClinVar PMID:25741868
- Nuf2: ISO from ClinVar; ISO from CTD PMID:28284560 | disease progression, ISO PMID:31933938 | treatment, ISO PMID:30653265
- Nup205: ISO from ClinVar PMID:25741868
- Nus1: ISO from ClinVar PMID:28492532
- Nusap1 (nucleolar and spindle associated protein 1): ISO from CTD PMID:28284560
- Obsl1: ISO from ClinVar PMID:25741868
- Ogdh (oxoglutarate (alpha-ketoglutarate) dehydrogenase (lipoamide)): ISO from ClinVar PMID:28492532
- Oit3: ISO from ClinVar; ISO from CTD PMID:28284560
- Olfml2a (olfactomedin-like 2A): ISO from ClinVar; ISO from CTD PMID:28284560
- Olfml2b: ISO from CTD PMID:28284560
- Orc1: ISO from ClinVar; ISO from CTD PMID:28284560
- Otc: severity, ISO PMID:30901224
- P3h1: ISO from ClinVar PMID:25741868
- P3h2: ISO from ClinVar PMID:28492532
- Pafah1b1: disease progression, ISO PMID:21569763
- Palb2: ISO from ClinVar PMID:17200668
- Pamr1: ISO from CTD PMID:28284560
- Park7: ISO from CTD PMID:21472284
- Parp1: ISO from ClinVar; ISO from CTD PMID:18695907
- Pbk: ISO from CTD PMID:28284560
- Pck1: ISO from ClinVar; ISO from CTD PMID:19363144
- Pclaf: ISO from CTD PMID:28284560
- Pcna: treatment, ISO PMID:23219601; ISO PMID:25999787
- Pcx (pyruvate carboxylase): ISO from ClinVar PMID:25741868
- Pdcd1: disease progression, ISO PMID:21912640; ISO PMID:27034168
- Pdgfb: ISO from CTD PMID:20506153
- Pdgfrl: ISO from CTD; ISO from ClinVar; ISO from OMIM
- Pdia3: ISO from CTD PMID:21472284
- Pdk4: ISO from CTD PMID:28003426
- Pex1: ISO from ClinVar PMID:25741868
- Pfas: ISO PMID:6722784
- Pfn2: ISO from ClinVar | disease progression, ISO PMID:35693827
- Pgd: ISO from ClinVar; ISO from CTD PMID:19363144
- Pgk1: ISO from CTD PMID:21472284
- Pgm2: ISO from ClinVar PMID:25741868
- Phb1: ISO from CTD PMID:21472284
- Phf6 (PHD finger protein 6): ISO PMID:31329335 | exacerbates, ISO PMID:30888215
- Phkg2 (phosphorylase kinase, gamma 2 (testis)): ISO from ClinVar PMID:28492532
- Phlda1: ISO from CTD PMID:28284560
- Pias1: ISO from ClinVar PMID:25741868
- Piga: ISO from ClinVar PMID:10087994
- Pigg: ISO from ClinVar PMID:25741868
- Pign: ISO from ClinVar PMID:25741868
- Pigt: ISO from ClinVar PMID:25741868
- Pik3ca: ISO from CTD; ISO from OMIM; ISO from ClinVar PMID:15016963; 1 more | severity, ISO PMID:24673525 | susceptibility, ISO PMID:26823876 | treatment, ISO PMID:25999787
- Pik3cb: ISO from ClinVar | treatment, ISO PMID:25999787
- Pik3cd: ISO from ClinVar PMID:25741868
- Pik3r1: treatment, ISO PMID:25999787; ISO PMID:31801250
- Pik3r2: treatment, ISO PMID:25999787
- Pik3r3: treatment, ISO PMID:25999787
- Pinx1: ISO from ClinVar | disease progression, ISO PMID:27221889

Disease: hepatocellular carcinoma
A liver carcinoma that has material basis in undifferentiated hepatocytes and located in the liver.
Identifier: DOID:684
Synonyms: adult liver cancer; adult liver cancers; HCC; hepatocellular cancer; hepatocellular cancers; hepatocellular carcinomas
Parent terms: is a adenocarcinoma; is a liver carcinoma
Child terms with annotated genes: childhood hepatocellular carcinoma (1); Ruijs-Aalfs syndrome (1); fibrolamellar carcinoma (4); hepatocellular clear cell carcinoma (5); aflatoxins-related hepatocellular carcinoma (2); Hepatoblastoma Caused By Somatic Mutation (2)
